Disease: kyphomelic dysplasia
Species: Rattus norvegicus
Database: Alliance of Genome Resources disease annotations
Description: A bone remodeling disease characterized by bowing of the limbs, primarily affecting the femurs that has material basis in homozygous mutation in the CCN2 gene on chromosome 6q23.
Identifier: DOID:0061155
Synonyms: congenital bowing with short bones; KMD; pseudocampomelia
Parent terms: is a autosomal recessive disease; is a bone remodeling disease; is a bone development disease; is a Multiple Abnormalities
Evidence codes: IEA electronic annotation

Associated genes (1):
- Ccn2 (cellular communication network factor 2): implicated via orthology, IEA based on CCN2 (Hsa)
